Organism: Homo sapiens
Source: DisGeNET, all sources
Class: Congenital Abnormality

Score 0.3 or more (2):
LBR, CILK1

Score 0.1 to 0.3 (52):
- FGFR3 (fibroblast growth factor receptor 3)
- CRTAP (cartilage associated protein)
- ACP5 (acid phosphatase 5, tartrate resistant)
- ACAN (aggrecan)
- ARCN1 (archain 1 coat protein complex I subunit delta)
- CFAP410 (cilia and flagella associated protein 410)
- COL1A1 (collagen type I alpha 1 chain)
- COL2A1 (collagen type II alpha 1 chain)
- COL11A1 (collagen type XI alpha 1 chain)
- COL11A2 (collagen type XI alpha 2 chain)
- DHCR7 (7-dehydrocholesterol reductase)
- DHCR24 (24-dehydrocholesterol reductase)
- EXTL3 (exostosin like glycosyltransferase 3)
- FGFR1 (fibroblast growth factor receptor 1)
- FLNB (filamin B)
- MTOR (mechanistic target of rapamycin kinase)
- FZD2 (frizzled class receptor 2)
- GPX4 (glutathione peroxidase 4)
- INPPL1 (inositol polyphosphate phosphatase like 1)
- KMT2A (lysine methyltransferase 2A)
- MMP13 (matrix metallopeptidase 13)
- TONSL (tonsoku like, DNA repair protein)
- PCYT1A (phosphate cytidylyltransferase 1A, choline)
- PEX7 (peroxisomal biogenesis factor 7)
- PTH1R (parathyroid hormone 1 receptor)
- RMRP (RNA component of mitochondrial RNA processing endoribonuclease)
- TBX15 (T-box transcription factor 15)
- GDF5 (growth differentiation factor 5)
- SMC1A (structural maintenance of chromosomes 1A)
- GNPAT (glyceronephosphate O-acyltransferase)
- AGPS (alkylglycerone phosphate synthase)
- KYNU (kynureninase)
- TRIP11 (thyroid hormone receptor interactor 11)
- COG1 (component of oligomeric golgi complex 1)
- CHST3 (carbohydrate sulfotransferase 3)
- HDAC6 (histone deacetylase 6)
- GPC6 (glypican 6)
- EBP (EBP cholestenol delta-isomerase)
- SIK3 (SIK family kinase 3)
- IFT52 (intraflagellar transport 52)
- MBTPS2 (membrane bound transcription factor peptidase, site 2)
- IFT122 (intraflagellar transport 122)
- WDR35 (WD repeat domain 35)
- IFT80 (intraflagellar transport 80)
- WDR19 (WD repeat domain 19)
- ALG12 (ALG12 alpha-1,6-mannosyltransferase)
- CREB3L1 (cAMP responsive element binding protein 3 like 1)
- IFT43 (intraflagellar transport 43)
- MYSM1 (Myb like, SWIRM and MPN domains 1)
- B3GLCT (beta 3-glucosyltransferase)
- GSC (goosecoid homeobox)
- CEP120 (centrosomal protein 120)

Score below 0.1, mostly text-mined (3):
- PTHLH (parathyroid hormone like hormone)
- CEP57 (centrosomal protein 57)
- P3H1 (prolyl 3-hydroxylase 1)

Disease: Rhizomelia
UMLS: C1866730
